ANKRD26P1 (Homo sapiens): relations recorded in curated interaction databases

ANKRD26P1 interacts with ACVR1B (BioGRID) [PMID 33961781]; ATG16L1 (BioGRID) [PMID 37689310]; MAGEA6 (IntAct/BioGRID) [PMID 25416956]; MTDH (BioGRID) [PMID 22199357]; PTPRD (BioGRID) [PMID 33961781]; RBFOX3 (BioGRID) [PMID 26186194]; STAT3 (IntAct/BioGRID) [PMID 25609649]; TNFRSF10B (BioGRID) [PMID 33961781]; TUBB2B (BioGRID) [PMID 33961781]; XPO5 (BioGRID) [PMID 33961781].